TSC22D4
Homo sapiens, Enrichr library BioPlex 2017

Set type: proteins that physically interact with the named protein or belong to its complex
Resource: http://bioplex.hms.harvard.edu/

Genes (23):
- BTRC (beta-transducin repeat containing E3 ubiquitin protein ligase)
- CRTAP (cartilage associated protein)
- CUL1 (cullin 1)
- FBXW11 (F-box and WD repeat domain containing 11)
- LHX4 (LIM homeobox 4)
- MAD2L1 (mitotic arrest deficient 2 like 1)
- MAD2L1BP (MAD2L1 binding protein)
- NRBP1 (nuclear receptor binding protein 1)
- NRBP2 (nuclear receptor binding protein 2)
- P4HA1 (prolyl 4-hydroxylase subunit alpha 1)
- PDPR (pyruvate dehydrogenase phosphatase regulatory subunit)
- PRKD2 (protein kinase D2)
- RAP1GDS1 (Rap1 GTPase-GDP dissociation stimulator 1)
- RHOA (ras homolog family member A)
- STK39 (serine/threonine kinase 39)
- TBL1X (transducin beta like 1 X-linked)
- TSC22D1 (TSC22 domain family member 1)
- TSC22D2 (TSC22 domain family member 2)
- TSC22D3 (TSC22 domain family member 3)
- TTL (tubulin tyrosine ligase)
- WNK1 (WNK lysine deficient protein kinase 1)
- WNK2 (WNK lysine deficient protein kinase 2)
- WNK3 (WNK lysine deficient protein kinase 3)
